cell adhesion molecule production (GO:0060352)
Homo sapiens, miEAA, GO Annotations indirect mature

microRNAs (100):
- hsa-miR-3680-3p
- hsa-miR-6822-5p
- hsa-miR-197-3p
- hsa-miR-30c-1-3p
- hsa-miR-17-3p
- hsa-miR-323a-5p
- hsa-miR-548z
- hsa-miR-491-3p
- hsa-miR-6845-3p
- hsa-miR-4456
- hsa-miR-4668-5p
- hsa-miR-3148
- hsa-miR-4324
- hsa-miR-6738-5p
- hsa-miR-544b
- hsa-miR-557
- hsa-miR-342-5p
- hsa-miR-548q
- hsa-miR-608
- hsa-miR-5194
- hsa-miR-1249-5p
- hsa-miR-6819-5p
- hsa-miR-6797-5p
- hsa-miR-2355-5p
- hsa-miR-6068
- hsa-miR-570-3p
- hsa-miR-6744-3p
- hsa-miR-155-5p
- hsa-miR-4418
- hsa-miR-26a-5p
- hsa-miR-18a-5p
- hsa-miR-509-3-5p
- hsa-miR-455-3p
- hsa-miR-1-3p
- hsa-miR-1252-5p
- hsa-miR-132-3p
- hsa-miR-18a-3p
- hsa-miR-31-3p
- hsa-miR-6782-5p
- hsa-miR-218-5p
- hsa-miR-320b
- hsa-miR-6890-5p
- hsa-miR-3200-3p
- hsa-miR-876-3p
- hsa-miR-134-5p
- hsa-miR-4299
- hsa-miR-3529-3p
- hsa-miR-1200
- hsa-miR-186-3p
- hsa-miR-6747-5p
- hsa-miR-320a-3p
- hsa-miR-1307-3p
- hsa-miR-586
- hsa-miR-4662a-3p
- hsa-miR-877-3p
- hsa-miR-548v
- hsa-miR-6783-5p
- hsa-miR-610
- hsa-miR-6745
- hsa-miR-363-5p
- hsa-miR-6515-5p
- hsa-miR-106b-5p
- hsa-miR-1226-3p
- hsa-miR-324-5p
- hsa-miR-548bb-3p
- hsa-miR-760
- hsa-miR-1184
- hsa-miR-423-5p
- hsa-miR-507
- hsa-miR-548ay-3p
- hsa-miR-3907
- hsa-miR-548at-3p
- hsa-miR-6812-5p
- hsa-miR-509-5p
- hsa-miR-1976
- hsa-miR-7847-3p
- hsa-miR-4802-3p
- hsa-miR-1234-3p
- hsa-miR-450b-5p
- hsa-miR-4664-5p
- hsa-miR-6830-5p
- hsa-miR-4471
- hsa-miR-106a-3p
- hsa-miR-4757-5p
- hsa-miR-6750-5p
- hsa-miR-2682-3p
- hsa-miR-6737-5p
- hsa-miR-181a-5p
- hsa-miR-4651
- hsa-miR-548d-3p
- hsa-miR-548h-3p
- hsa-miR-8059
- hsa-miR-7107-5p
- hsa-miR-548ac
- hsa-miR-7978
- hsa-miR-1236-3p
- hsa-miR-651-3p
- hsa-miR-6781-3p
- hsa-miR-6880-5p
- hsa-miR-1914-3p
